# GO0030282 bone mineralization

Organism: Homo sapiens
Source: miEAA, miRWalk GO mature

microRNAs (45):
hsa-miR-132-3p, hsa-miR-34a-5p, hsa-miR-378a-3p, hsa-miR-137-3p, hsa-miR-125b-5p, hsa-miR-1226-3p, hsa-miR-330-5p, hsa-miR-16-5p, hsa-miR-30b-5p, hsa-miR-98-5p, hsa-miR-1-3p, hsa-miR-186-5p, hsa-let-7c-5p, hsa-miR-590-3p, hsa-miR-146a-5p, hsa-miR-31-5p, hsa-miR-101-3p, hsa-miR-192-5p, hsa-miR-1908-5p, hsa-miR-454-5p, hsa-miR-320a-3p, hsa-miR-340-5p, hsa-miR-100-5p, hsa-miR-19b-3p, hsa-miR-124-3p,
hsa-miR-3934-5p, hsa-miR-744-5p, hsa-miR-374b-5p, hsa-miR-19b-1-5p, hsa-miR-652-3p, hsa-let-7a-5p, hsa-miR-26b-5p, hsa-miR-181a-5p, hsa-miR-197-3p, hsa-miR-128-3p, hsa-miR-15a-3p, hsa-let-7b-5p, hsa-miR-215-5p, hsa-miR-17-5p, hsa-miR-296-3p, hsa-miR-103a-3p, hsa-miR-143-3p, hsa-miR-99a-5p, hsa-miR-335-5p, hsa-miR-135b-5p
